RLN2
Homo sapiens, miEAA, miRTarBase mature

microRNAs (13):
hsa-miR-1255a hsa-miR-1255b-5p hsa-miR-4453 hsa-miR-4538 hsa-miR-4789-5p hsa-miR-548av-5p hsa-miR-548k hsa-miR-548n hsa-miR-6505-5p hsa-miR-7153-3p hsa-miR-7156-3p hsa-miR-8054 hsa-miR-8084
